autosomal recessive centronuclear myopathy
Drosophila melanogaster, Alliance of Genome Resources disease annotations

A centronuclear myopathy that has material basis in autosomal recessive inheritance.

Identifier: DOID:0111216
Synonyms: AR-CNM; centronuclear myopathy, recessive; myotubular myopathy, autosomal recessive
Parent terms: is a autosomal recessive disease; is a centronuclear myopathy; is a congenital structural myopathy
Child terms with annotated genes: centronuclear myopathy 2 (1)
Evidence codes: IEA electronic annotation

Associated genes (1):
- Alr (Augmenter of liver regeneration): implicated via orthology, IEA based on ERV1 (Sce)

Further genes annotated to more specific terms (1):
Amph
